Organism: Homo sapiens
Source: Harmonizome
Gene-disease associations curated from genetic association studies

## trinucleotide expansion disease
disease cluster belonging to disease group other (Genetic Association Database)
Genes: ATXN1

## cyp1a1 polymorphisms
disease cluster belonging to disease group cancer (Genetic Association Database)
Genes: CYP1A1

## gilbert's syndrome
A bilirubin metabolic disorder that involves elevated levels of unconjugated bilirubin as bilirubin is not being conjugated as a result of reduced glucuronyltransferase activity. (Human Disease Ontology, DOID_2739)
Genes: UGT1A1

## hirsutism; pubarche
disease cluster belonging to disease group other (Genetic Association Database)
Genes: HSD3B2

## endurance, elite
disease cluster belonging to disease group normalvariation (Genetic Association Database)
Genes: ACTN3

## 1-hydroxypyrene, urinary; 2-naphtol
disease cluster belonging to disease group metabolic (Genetic Association Database)
Genes: CYP1A1, CYP2E1, GSTM1, NAT2, UGT1A6

## angioid streaks
OMIM mapping confirmed by DO. [SN]. (Human Disease Ontology, DOID_13401)
Genes: ABCC6

## depression, postpartum; pregnancy complications
disease cluster belonging to disease group psych (Genetic Association Database)
Genes: CYP2D6

## heroin addiction
disease cluster belonging to disease group chemdependency (Genetic Association Database)
Genes: HTR1B, MAOA, OPRK1, OPRM1

## critical illness;
Genes: IL1B, IL6, TNF

## adenomatous polyposis coli; rectal neoplasms
disease cluster belonging to disease group cancer (Genetic Association Database)
Genes: APC

## binge eating
binge eating with or without purging (Experimental Factor Ontology, EFO_0005924)
Genes: LEPR, MC4R

## eo
disease cluster belonging to disease group immune (Genetic Association Database)
Genes: NOS1

## aura
Genes: HTR2A

## rhabdomyosarcoma
Genes: TP53

## adhd; sleep
disease cluster belonging to disease group psych (Genetic Association Database)
Genes: COMT

## cyp2d6 activitiy
disease cluster belonging to disease group metabolic (Genetic Association Database)
Genes: CYP2D6

## van der woude syndrome
A syndrome characterized by the combination of lower lip pits, cleft lip with or without cleft palate and cleft palate alone. (Human Disease Ontology, DOID_0060239)
Genes: ADGRV1, IRF6

## menarche; menopause
disease cluster belonging to disease group reproduction (Genetic Association Database)
Genes: COMT, CYP17A1, CYP1A1, ESR1

## cafe-au-lait spots; neurofibromatosis 1; syndrome
disease cluster belonging to disease group unknown (Genetic Association Database)
Genes: SPRED1

## dermatomyositis; myositis
disease cluster belonging to disease group immune (Genetic Association Database)
Genes: HLA-DQA1, HLA-DQB1, HLA-DRB1

## immunologic markers among vulcanization workers
disease cluster belonging to disease group immune (Genetic Association Database)
Genes: GCLC, GCLM, GSTA1, GSTM1, GSTP1, GSTT1

## subcortical infarcts and leukoencephalopathy
disease cluster belonging to disease group other (Genetic Association Database)
Genes: NOTCH3

## bronchial hyperreactivity; wounds and injuries
disease cluster belonging to disease group immune (Genetic Association Database)
Genes: ADRA1A, ADRB2, COMT

## harm avoidance
disease cluster belonging to disease group psych (Genetic Association Database)
Genes: HTR3A, HTR3B, SLC6A4

## ductus arteriosus, patent; patent ductus arteriosus
disease cluster belonging to disease group cardiovascular (Genetic Association Database)
Genes: AGTR1

## dehydroepiandrosterone sulfate
A steroid sulfate that is the 3-sulfate of dehydroepiandrosterone. (Chemical Entities of Biological Interest Ontology, CHEBI_16814)
Genes: AGK, ARPC1A, TRIM4, ZKSCAN5

## dislocations
Displacement or malalignment of joints. (Human Phenotype Ontology, HP_0001373)
Genes: MTHFR

## dyslexia;
Genes: DNAAF4, KIAA0319L, PRTG

## receptors, transferrin
disease cluster belonging to disease group metabolic (Genetic Association Database)
Genes: PAFAH1B2, SIK3


Collection: GAD Gene-Disease Associations
